Set: obesity
Species: Homo sapiens
Database: Enrichr library OMIM Disease
Set type: genes associated with a disease
Resource: http://www.omim.org/downloads

Genes (30):
- HDAC8 (histone deacetylase 8)
- BMIQ8 (body mass index quantitative trait locus 8)
- AGRP (agouti related neuropeptide)
- NR0B2 (nuclear receptor subfamily 0 group B member 2)
- UCP1 (uncoupling protein 1)
- SLC6A14 (solute carrier family 6 member 14)
- AOMS1 (Abdominal obesity-metabolic syndrome QTL1)
- SIM1 (SIM bHLH transcription factor 1)
- PCSK1 (proprotein convertase subtilisin/kexin type 1)
- ADRB3 (adrenoceptor beta 3)
- PPARGC1B (PPARG coactivator 1 beta)
- AOMS2 (abdominal obesity-metabolic syndrome QTL2)
- SDC3 (syndecan 3)
- ENPP1 (ectonucleotide pyrophosphatase/phosphodiesterase 1)
- UCP2 (uncoupling protein 2)
- LEPR (leptin receptor)
- CARTPT (CART prepropeptide)
- FTO (FTO alpha-ketoglutarate dependent dioxygenase)
- FFAR4 (free fatty acid receptor 4)
- GHRL (ghrelin and obestatin prepropeptide)
- AKR1C2 (aldo-keto reductase family 1 member C2)
- PPARG (peroxisome proliferator activated receptor gamma)
- BMIQ7 (Obesity, susceptibility to, on chromosome 4)
- UCP3 (uncoupling protein 3)
- ADRB2 (adrenoceptor beta 2)
- NTRK2 (neurotrophic receptor tyrosine kinase 2)
- MC3R (melanocortin 3 receptor)
- MC4R (melanocortin 4 receptor)
- POMC (proopiomelanocortin)
- LEP (leptin)
